Structure: lens (part 2 of 2)
Species: Danio rerio
Database: Alliance of Genome Resources curated wild-type expression
Description: Portion of tissue that is a transparent, biconvex structure located in the eye through which light is focused.
Identifier: ZFA:0000035
Synonyms: lenses
Parent terms: is a anatomical entity; is a portion of tissue; part of anterior segment eye
Child terms with annotated genes: lens epithelium (45); lens capsule (3); lens fiber cell (13)
Aspect: zebrafish anatomy

Genes expressed here, continued:
- actn2b: (Larval:Day 4, immunohistochemistry) PMID:22253474
- erbb2: (Larval:Days 14-20, RT-PCR) PMID:18508863
- crygm2e: (Larval:Days 21-29, mass spec) PMID:19936306; (Juvenile:Days 45-89, mass spec) PMID:19936306; 1 more
- mpripa: (Pharyngula:Prim-25, RNA in situ); (Hatching:Long-pec, RNA in situ); 3 more
- nolc1: (Larval:Protruding-mouth, RNA in situ) PMID:22295061; (Larval:Day 5, RNA in situ) PMID:22295061
- sfrp2: (Pharyngula:Prim-25, RNA in situ) PMID:16504595
- pdlim2: (Hatching:Long-pec, RNA in situ) PMID:17045553
- palb2: (Larval:Protruding-mouth, RNA in situ) PMID:19101574; (Hatching:Long-pec, RNA in situ) PMID:19101574
- hs6st2: (Pharyngula:Prim-25, RNA in situ) PMID:17075883
- lmo7a: (Hatching:Long-pec, RNA in situ) PMID:19035355; (Larval:Day 4, RNA in situ) PMID:19035355
- thop1: (Juvenile:Days 30-44, mass spec) PMID:19936306; (Adult, mass spec) PMID:19936306; 2 more
- mif: (Adult, RT-PCR) PMID:34339841
- col6a2: (Hatching:Long-pec, RNA in situ) PMID:26362255
- gpt2: (Pharyngula:Prim-25, RNA in situ); (Pharyngula:Prim-15, RNA in situ); 2 more
- sucla2: (Pharyngula:Prim-25, RNA in situ); (Pharyngula:Prim-15, RNA in situ)
- itpk1a: (Pharyngula:High-pec, RNA in situ); (Hatching:Long-pec, RNA in situ); 2 more
- bmper: (Hatching:Long-pec, RNA in situ) PMID:17618647
- tent5c: (Pharyngula:High-pec, RNA in situ); (Pharyngula:Prim-15, RNA in situ); 2 more
- onecut1: (Hatching:Long-pec, RNA in situ) PMID:39768162
- gtpbp1 (GTP binding protein 1): (Pharyngula:Prim-15, RNA in situ); (Pharyngula:Prim-25, RNA in situ)
- crygm2c: (Larval:Day 4, mass spec) PMID:19936306; (Adult, mass spec) PMID:19936306; 1 more
- wu:fb19a03: (Hatching:Long-pec, RNA in situ); (Larval:Protruding-mouth, RNA in situ); 1 more
- csnk1e: (Hatching:Long-pec, RNA in situ) PMID:18064361
- rpl4 (ribosomal protein L4): (Adult, cDNA clone) PMID:16379021
- malat1: (Pharyngula:Prim-25, RNA in situ) PMID:30248354; (Larval:Protruding-mouth, RNA in situ) PMID:30248354; 1 more
- ank3a: (Pharyngula:Prim-15, RNA in situ) PMID:35034853
- ggt1a: (Pharyngula:Prim-25, RNA in situ); (Hatching:Long-pec, RNA in situ); 2 more
- diabloa: (Pharyngula:Prim-15, RNA in situ); (Pharyngula:Prim-25, RNA in situ)
- fmnl2b: (Hatching:Long-pec, RNA in situ) PMID:23072729
- ppp1r13ba: (Pharyngula:Prim-25, RNA in situ); (Pharyngula:Prim-15, RNA in situ); 2 more
- tjp1a: (Pharyngula:Prim-25, RNA in situ); (Pharyngula:Prim-15, RNA in situ); 1 more
- crygs3: (Adult, cDNA clone) PMID:16379021; (Adult, mass spec) PMID:18449354; 1 more
- setd7: (Pharyngula:Prim-25, RNA in situ); (Pharyngula:Prim-15, RNA in situ)
- hao2: (Pharyngula:Prim-15, RNA in situ); (Hatching:Long-pec, RNA in situ); 2 more
- crygm2a: (Adult, mass spec) PMID:19936306; (Adult, cDNA clone) PMID:16379021; 2 more
- atp1a1a.2 (ATPase Na+/K+ transporting subunit alpha 1a, tandem duplicate 2): (Pharyngula:Prim-25, RNA in situ); (Pharyngula:Prim-15, RNA in situ)
- pdlim4: (Hatching:Long-pec, RNA in situ) PMID:17045553; (Pharyngula:Prim-15, RNA in situ) PMID:17045553; 1 more
- dkk2: (Pharyngula:Prim-15, RNA in situ) PMID:25038040
- s100a10b: (Larval:Day 5, RNA in situ); (Pharyngula:Prim-25, RNA in situ); 3 more
- acy1: (Hatching:Long-pec, RNA in situ); (Pharyngula:Prim-25, RNA in situ); 2 more
- mylk3: (Larval:Protruding-mouth, RNA in situ) PMID:20002541; (Larval:Day 4, RNA in situ) PMID:20002541; 1 more
- hexa: (Pharyngula:Prim-15, RNA in situ); (Pharyngula:High-pec, RNA in situ); 2 more
- fance (FA complementation group E): (Hatching:Long-pec, RNA in situ) PMID:19101574; (Larval:Protruding-mouth, RNA in situ) PMID:19101574
- crybb1l1: (Pharyngula:Prim-15, RNA in situ) PMID:32170011; (Juvenile:Days 30-44, mass spec) PMID:19936306; 3 more
- im:7155004: (Pharyngula:Prim-25, RNA in situ); (Pharyngula:Prim-15, RNA in situ)
- chac1: (Pharyngula:Prim-15, RNA in situ); (Hatching:Long-pec, RNA in situ) PMID:31189567; 2 more
- selenow1: (Pharyngula:Prim-15, RNA in situ); (Pharyngula:Prim-25, RNA in situ)
- cdipt: (Larval:Day 6, immunohistochemistry) PMID:21722635; (Adult, immunohistochemistry) PMID:21722635; 4 more
- nav2b: (Pharyngula:Prim-15, RNA in situ); (Pharyngula:Prim-25, RNA in situ)
- trpm3: (Hatching:Long-pec, RNA in situ) PMID:23908157; (Larval:Day 5, RNA in situ) PMID:23908157; 1 more
- crybb1l2: (Larval:Day 4, mass spec) PMID:19936306; (Adult, mass spec) PMID:19936306; 2 more
- hspb1: (Pharyngula:High-pec, RNA in situ); (Pharyngula:High-pec, RNA in situ) PMID:18161059; 11 more
- alpl: (Hatching:Long-pec, RNA in situ) PMID:32770041
- cadm1b: (Hatching:Long-pec, RNA in situ) PMID:18095341
- sh3bgrl2: (Pharyngula:High-pec, RNA in situ); (Hatching:Long-pec, RNA in situ); 2 more
- far1: (Pharyngula:Prim-25, RNA in situ); (Pharyngula:High-pec, RNA in situ); 2 more
- pdlim7: (Hatching:Long-pec, RNA in situ) PMID:17937393; (Pharyngula:Prim-15, RNA in situ) PMID:17937393; 1 more
- timm13: (Pharyngula:Prim-25, RNA in situ); (Hatching:Long-pec, RNA in situ); 2 more
- bfsp1: (Pharyngula:Prim-15, RNA in situ) PMID:29636379
- tp53: (Adult, western) PMID:28981088
- adipor2: (Hatching:Pec-fin, RNA in situ) PMID:18489000; (Pharyngula:Prim-25, RNA in situ) PMID:18489000; 1 more
- palm1a: (Pharyngula:Prim-15, RNA in situ); (Pharyngula:Prim-25, RNA in situ)
- crybb1l3: (Adult, mass spec) PMID:19936306; (Juvenile:Days 30-44, mass spec) PMID:19936306
- neu4: (Hatching:Long-pec, RNA in situ); (Hatching:Long-pec, RNA in situ) PMID:17708749; 4 more
- atp1a1a.1: (Pharyngula:Prim-15, RNA in situ); (Pharyngula:Prim-25, RNA in situ)
- fkrp: (Pharyngula:Prim-15, RNA in situ) PMID:18632251
- palm1b (paralemmin 1b): (Pharyngula:Prim-15, RNA in situ); (Pharyngula:Prim-25, RNA in situ)
- sephs3: (Pharyngula:Prim-25, RNA in situ); (Pharyngula:Prim-15, RNA in situ)
- ccn2b: (Larval:Day 5, RNA in situ) PMID:20503371
- cdh2: (Pharyngula:Prim-25, immunohistochemistry) PMID:12020083
- pitx3: (Pharyngula:Prim-25, RNA in situ) PMID:16818451; (Pharyngula:Prim-25, RNA in situ) PMID:15645439; 9 more
- zgc:100829: (Hatching:Long-pec, RNA in situ); (Pharyngula:Prim-25, RNA in situ); 2 more
- tvp23b: (Hatching:Long-pec, RNA in situ); (Pharyngula:High-pec, RNA in situ); 2 more
- trpm7: (Hatching:Long-pec, RNA in situ) PMID:23908157; (Pharyngula:Prim-15, RNA in situ); 1 more
- sh3glb2b: (Pharyngula:Prim-25, RNA in situ); (Pharyngula:Prim-15, RNA in situ)
- tfeb: (Hatching:Long-pec, RNA in situ) PMID:21932325; (Pharyngula:Prim-25, RNA in situ) PMID:21932325
- plxna4: (Pharyngula:Prim-25, RNA in situ) PMID:29107805
- endou2: (Pharyngula:Prim-15, RNA in situ); (Pharyngula:Prim-25, RNA in situ); 3 more
- zgc:153846: (Larval:Days 21-29, mass spec) PMID:19936306; (Adult, mass spec) PMID:19936306; 2 more
- lsr: (Pharyngula:Prim-15, RNA in situ); (Pharyngula:Prim-25, RNA in situ); 2 more
- endouc: (Pharyngula:Prim-25, RNA in situ) PMID:28610924; (Hatching:Long-pec, RNA in situ) PMID:28610924
- hadhaa (hydroxyacyl-CoA dehydrogenase trifunctional multienzyme complex subunit alpha a): (Hatching:Long-pec, RNA in situ); (Pharyngula:Prim-15, RNA in situ); 2 more
- im:6901549: (Pharyngula:Prim-15, RNA in situ); (Hatching:Long-pec, RNA in situ); 2 more
- prox1a: (Pharyngula:Prim-25, RNA in situ); (Hatching:Long-pec, immunohistochemistry) PMID:19948062; 5 more
- hmox1b: (Pharyngula:Prim-25, RNA in situ); (Pharyngula:Prim-15, RNA in situ)
- dnajb6b: (Pharyngula:High-pec, RNA in situ); (Pharyngula:Prim-15, RNA in situ); 4 more
- fosab: (Larval:Day 5, RNA in situ) PMID:37664458
- dacha: (Pharyngula:Prim-15, RNA in situ) PMID:11850192
- hsdl1 (hydroxysteroid dehydrogenase like 1): (Pharyngula:Prim-25, RNA in situ); (Hatching:Long-pec, RNA in situ); 2 more
- calm1a: (Pharyngula:Prim-15, RNA in situ); (Pharyngula:Prim-25, RNA in situ)
- ogdha: (Pharyngula:Prim-25, RNA in situ); (Pharyngula:Prim-15, RNA in situ)
- dnajb1b: (Pharyngula:Prim-15, RNA in situ); (Pharyngula:Prim-25, RNA in situ); 2 more
- rorca: (Hatching:Long-pec, RNA in situ) PMID:17374568
- akt2l: (Pharyngula:Prim-15, RNA in situ); (Pharyngula:Prim-25, RNA in situ)
- crygm2d11: (Juvenile:Days 45-89, mass spec) PMID:19936306; (Larval:Days 21-29, mass spec) PMID:19936306
- brip1 (BRCA1 interacting DNA helicase 1): (Larval:Protruding-mouth, RNA in situ) PMID:19101574; (Hatching:Long-pec, RNA in situ) PMID:19101574
- capn3a: (Adult, mass spec) PMID:19936306; (Larval:Day 4, RNA in situ) PMID:23357851; 8 more
- ppp1r7: (Pharyngula:Prim-25, RNA in situ); (Hatching:Long-pec, RNA in situ)
- dnttip2: (Pharyngula:Prim-25, RNA in situ); (Pharyngula:Prim-15, RNA in situ)
- pla2g7: (Pharyngula:High-pec, RNA in situ); (Pharyngula:Prim-25, RNA in situ); 2 more
- prtga: (Pharyngula:Prim-25, RNA in situ) PMID:16881056; (Pharyngula:Prim-15, RNA in situ) PMID:16881056
- crygmx: (Juvenile:Days 45-89, mass spec) PMID:19936306; (Pharyngula:Prim-15, RNA in situ) PMID:32170011; 5 more
- bfsp2: (Adult, mass spec) PMID:19936306; (Pharyngula:Prim-15, RNA in situ); 11 more
- hmx1 (H6 family homeobox 1): (Pharyngula:Prim-15, RNA in situ) PMID:23068565; (Hatching:Long-pec, RNA in situ) PMID:23737474
- tubb4ba: (Adult, mass spec) PMID:19936306; (Larval:Day 4, mass spec) PMID:19936306; 1 more
- fam43a: (Pharyngula:High-pec, RNA in situ); (Pharyngula:Prim-25, RNA in situ); 2 more
- tdrd7b: (Pharyngula:High-pec, RNA in situ); (Pharyngula:Prim-15, RNA in situ); 2 more
- cxadr (CXADR cell adhesion molecule): (Adult, immunohistochemistry) PMID:18062954; (Larval:Day 4, immunohistochemistry) PMID:18062954
- hs6st3b: (Hatching:Long-pec, RNA in situ) PMID:17075883
- lrrk2: (Hatching:Long-pec, immunohistochemistry) PMID:27265751
- col4a4: (Hatching:Long-pec, RNA in situ) PMID:31034836
- slc11a2: (Pharyngula:Prim-25, RNA in situ); (Pharyngula:Prim-15, RNA in situ)
- gyg1a: (Pharyngula:Prim-15, RNA in situ); (Pharyngula:Prim-25, RNA in situ)
- crybgx: (Juvenile:Days 30-44, mass spec) PMID:19936306; (Adult, mass spec) PMID:19936306; 1 more
- hsp90aa1.2: (Pharyngula:Prim-15, RNA in situ) PMID:32170011; (Pharyngula:Prim-15, RNA in situ); 1 more
- scp2a: (Pharyngula:Prim-15, RNA in situ); (Pharyngula:Prim-25, RNA in situ); 2 more
- pomgnt1: (Pharyngula:Prim-15, RNA in situ) PMID:18632251
- mipa: (Adult, western) PMID:20671274; (Larval:Protruding-mouth, western) PMID:20671274; 12 more
- hand2: (Hatching:Long-pec, RNA in situ); (Pharyngula:Prim-15, RNA in situ); 2 more
- scin: (Adult, RT-PCR) PMID:17548429
- tgfb3: (Larval:Days 14-20, RNA in situ) PMID:32396062; (Hatching:Long-pec, RNA in situ) PMID:15739231; 12 more
- crygm2d13: (Adult, mass spec) PMID:19936306; (Larval:Day 4, mass spec) PMID:19936306; 2 more
- yars1: (Pharyngula:Prim-25, RNA in situ); (Pharyngula:Prim-15, RNA in situ)
- gclc: (Pharyngula:Prim-15, RNA in situ); (Pharyngula:Prim-25, RNA in situ); 2 more
- aldocb: (Pharyngula:Prim-15, RNA in situ); (Hatching:Long-pec, RNA in situ); 1 more
- csnk1g2a: (Hatching:Long-pec, RNA in situ) PMID:18064361
- dcun1d2a: (Pharyngula:High-pec, RNA in situ); (Hatching:Long-pec, RNA in situ)
- gsna: (Adult, RT-PCR) PMID:17548429; (Adult, RT-PCR) PMID:15642334
- nxn: (Pharyngula:Prim-15, RNA in situ); (Pharyngula:Prim-25, RNA in situ); 2 more
- crygm2d1: (Hatching:Long-pec, RNA in situ) PMID:23716667; (Hatching:Long-pec, RNA in situ); 11 more
- sipa1l3: (Larval:Protruding-mouth, immunohistochemistry) PMID:26231217
- crygs4: (Juvenile:Days 45-89, mass spec) PMID:19936306; (Adult, mass spec) PMID:18449354; 2 more
- junba (JunB proto-oncogene, AP-1 transcription factor subunit a): (Pharyngula:Prim-15, RNA in situ); (Pharyngula:Prim-25, RNA in situ)
- wdr83: (Pharyngula:Prim-25, RNA in situ); (Hatching:Long-pec, RNA in situ); 2 more
- rsl24d1: (Hatching:Long-pec, RNA in situ) PMID:26420894
- fanca: (Larval:Protruding-mouth, RNA in situ) PMID:19101574; (Hatching:Long-pec, RNA in situ) PMID:19101574
- slc3a2a: (Pharyngula:Prim-15, RNA in situ); (Hatching:Long-pec, RNA in situ); 2 more
- col4a5: (Pharyngula:High-pec, RNA in situ); (Pharyngula:Prim-25, RNA in situ); 3 more
- mlf1 (myeloid leukemia factor 1): (Pharyngula:Prim-15, RNA in situ); (Pharyngula:Prim-25, RNA in situ)
- abcc5: (Larval:Protruding-mouth, RNA in situ) PMID:20869459; (Larval:Day 4, RNA in situ) PMID:20869459; 1 more
- wfs1a: (Hatching:Long-pec, RNA in situ) PMID:35325133
- serpinb1: (Adult, cDNA clone) PMID:16379021
- ndufb4: (Pharyngula:Prim-15, RNA in situ); (Pharyngula:Prim-25, RNA in situ)
- msx2b: (Pharyngula:Prim-25, RNA in situ); (Pharyngula:Prim-15, RNA in situ)
- fgfr4: (Pharyngula:Prim-15, RNA in situ) PMID:17000708; (Hatching:Long-pec, RNA in situ) PMID:23850987
- tuba2: (Larval:Day 4, mass spec) PMID:19936306; (Juvenile:Days 30-44, mass spec) PMID:19936306; 1 more
- mat1a: (Pharyngula:Prim-25, RNA in situ); (Pharyngula:Prim-15, RNA in situ)
- cryba1l2: (Adult, cDNA clone) PMID:16379021; (Hatching:Long-pec, RNA in situ); 8 more
- crygm2d7: (Larval:Day 4, mass spec) PMID:19936306; (Juvenile:Days 45-89, mass spec) PMID:19936306; 1 more
- crygm2d14: (Larval:Day 4, mass spec) PMID:19936306; (Juvenile:Days 45-89, mass spec) PMID:19936306
- pcna: (Larval:Days 7-13, immunohistochemistry) PMID:16963235; (Larval:Day 5, immunohistochemistry) PMID:16963235
- plcd1b: (Pharyngula:Prim-25, RNA in situ); (Hatching:Long-pec, RNA in situ); 2 more
- rbm24a (RNA binding motif protein 24a): (Larval:Protruding-mouth, RNA in situ) PMID:30979021; (Pharyngula:Prim-15, RNA in situ) PMID:39323318; 9 more
- cdkn1a: (Adult, RT-PCR) PMID:34339841; (Pharyngula:Prim-25, RNA in situ) PMID:26225764
- csnk1a1: (Hatching:Long-pec, RNA in situ) PMID:18064361
- suclg1 (succinate-CoA ligase GDP/ADP-forming subunit alph): (Pharyngula:Prim-25, RNA in situ); (Pharyngula:Prim-15, RNA in situ)
- cib1: (Pharyngula:Prim-25, RNA in situ); (Pharyngula:Prim-15, RNA in situ)
- nectin1a: (Larval:Day 5, RNA in situ) PMID:19097185; (Hatching:Long-pec, RNA in situ) PMID:19097185; 2 more
- brca2: (Hatching:Long-pec, RNA in situ) PMID:19101574; (Larval:Protruding-mouth, RNA in situ) PMID:19101574
- im:7159451: (Pharyngula:Prim-25, RNA in situ); (Pharyngula:Prim-15, RNA in situ)
- shdb: (Pharyngula:Prim-15, RNA in situ); (Pharyngula:Prim-25, RNA in situ)
- gtpbp1l: (Pharyngula:Prim-15, RNA in situ); (Pharyngula:Prim-25, RNA in situ); 2 more
- hsf4: (Pharyngula:Prim-25, RNA in situ) PMID:23507146; (Hatching:Pec-fin, RNA in situ) PMID:23507146; 1 more
- sox21a: (Hatching:Long-pec, RNA in situ) PMID:10370117; (Pharyngula:Prim-15, RNA in situ) PMID:10370117
- septin6 (septin 6): (Pharyngula:Prim-15, RNA in situ) PMID:24469395
- serpinh1b: (Pharyngula:Prim-25, RNA in situ); (Pharyngula:Prim-15, RNA in situ)
- fgfr3: (Pharyngula:Prim-25, RNA in situ) PMID:23850987
- bcam (basal cell adhesion molecule (Lutheran blood group)): (Pharyngula:Prim-25, RNA in situ); (Pharyngula:Prim-15, RNA in situ)
- nup88: (Pharyngula:Prim-25, RNA in situ)
- fancm: (Larval:Protruding-mouth, RNA in situ) PMID:19101574; (Hatching:Long-pec, RNA in situ) PMID:19101574
- prtgb: (Pharyngula:Prim-25, RNA in situ) PMID:16881056
- il17rd (interleukin 17 receptor D): (Pharyngula:Prim-25, RNA in situ); (Pharyngula:Prim-15, RNA in situ)
- nhsl1a: (Pharyngula:Prim-15, RNA in situ); (Pharyngula:Prim-25, RNA in situ)
- acta1a: (Hatching:Long-pec, RNA in situ); (Pharyngula:Prim-25, RNA in situ)
- kcng4a: (Pharyngula:Prim-15, RNA in situ) PMID:27729411
- crygm2b: (Adult, cDNA clone) PMID:16379021; (Juvenile:Days 45-89, mass spec) PMID:19936306; 2 more
- adprh: (Pharyngula:Prim-25, RNA in situ); (Pharyngula:Prim-15, RNA in situ)
- fabp4a: (Hatching:Long-pec, RNA in situ) PMID:17480210; (Hatching:Long-pec, RNA in situ); 4 more
- fgf19: (Pharyngula:Prim-25, RNA in situ) PMID:16256099
- cdo1: (Adult, cDNA clone) PMID:16379021
- ralaa: (Pharyngula:Prim-15, RNA in situ); (Pharyngula:Prim-25, RNA in situ); 2 more
- rplp0: (Adult, cDNA clone) PMID:16379021; (Larval:Day 5, RNA in situ); 1 more
- ahcyl1: (Pharyngula:Prim-15, RNA in situ); (Pharyngula:Prim-25, RNA in situ)
- dpp3: (Pharyngula:High-pec, RNA in situ); (Hatching:Long-pec, RNA in situ); 2 more
- me2: (Pharyngula:Prim-25, RNA in situ); (Pharyngula:Prim-15, RNA in situ)
- pth2: (Hatching:Long-pec, RNA in situ) PMID:21880859; (Larval:Protruding-mouth, RNA in situ) PMID:21880859
- pgd: (Pharyngula:Prim-15, RNA in situ); (Pharyngula:Prim-25, RNA in situ); 2 more
- igfbp2a: (Pharyngula:Prim-15, RNA in situ) PMID:15618288
- dlst: (Pharyngula:Prim-15, RNA in situ); (Pharyngula:Prim-25, RNA in situ)
- lama1: (Larval:Day 4, RNA in situ) PMID:16522196; (Larval:Protruding-mouth, RNA in situ) PMID:16522196; 3 more
- hspa8: (Hatching:Long-pec, RNA in situ) PMID:36576422
- slc38a2: (Hatching:Long-pec, RNA in situ); (Pharyngula:Prim-25, RNA in situ); 2 more
- bcl2l1: (Pharyngula:Prim-15, RNA in situ) PMID:22537491
- dre-mir-182: (Pharyngula:Prim-15, RNA in situ) PMID:26458334
- pcdh19: (Pharyngula:Prim-25, RNA in situ) PMID:19757381
- tmco1: (Pharyngula:Prim-15, RNA in situ); (Pharyngula:Prim-25, RNA in situ)
- ezra: (Hatching:Long-pec, RNA in situ) PMID:38563525
- lim2.3: (Pharyngula:High-pec, RNA in situ); (Pharyngula:Prim-25, RNA in situ); 2 more
- mb: (Larval:Day 5, RNA in situ) PMID:19378255; (Hatching:Long-pec, RNA in situ) PMID:19378255
- higd1a: (Pharyngula:Prim-25, RNA in situ); (Pharyngula:Prim-15, RNA in situ)
- mmp11b: (Larval:Protruding-mouth, immunohistochemistry) PMID:31816958; (Pharyngula:Prim-25, immunohistochemistry) PMID:31816958; 2 more
- wdr81: (Hatching:Long-pec, RNA in situ) PMID:27390838
- fancd2 (FA complementation group D2): (Larval:Protruding-mouth, RNA in situ) PMID:19101574
- capn1 (calpain 1): (Pharyngula:Prim-15, RNA in situ); (Pharyngula:High-pec, RNA in situ); 2 more
- crybb1: (Larval:Days 21-29, mass spec) PMID:19936306; (Adult, mass spec) PMID:19936306; 13 more
- zgc:101858: (Hatching:Long-pec, RNA in situ); (Pharyngula:Prim-15, RNA in situ); 2 more
- elmo3: (Pharyngula:Prim-25, RNA in situ); (Pharyngula:High-pec, RNA in situ); 2 more
- pax6b: (Hatching:Long-pec, RNA in situ) PMID:18485195
- rpl7a: (Adult, cDNA clone) PMID:16379021
- hmox1a (heme oxygenase 1a): (Pharyngula:Prim-25, RNA in situ); (Pharyngula:Prim-15, RNA in situ)
- rps3a: (Adult, cDNA clone) PMID:16379021
- ldb3a (LIM domain binding 3a): (Hatching:Long-pec, RNA in situ) PMID:17937393
- vcana: (Pharyngula:Prim-25, RNA in situ); (Pharyngula:High-pec, RNA in situ); 2 more
- pls1: (Pharyngula:Prim-25, RNA in situ); (Pharyngula:Prim-15, RNA in situ)
- sb:cb963: (Pharyngula:Prim-15, RNA in situ); (Pharyngula:Prim-25, RNA in situ); 2 more
- sfxn1: (Hatching:Long-pec, RNA in situ); (Pharyngula:High-pec, RNA in situ); 2 more
- atp6v1aa: (Pharyngula:Prim-15, RNA in situ); (Pharyngula:Prim-25, RNA in situ)
- sox1a: (Pharyngula:Prim-15, RNA in situ) PMID:31373552; (Pharyngula:Prim-15, RNA in situ) PMID:19393221; 3 more
- ptp4a2b (protein tyrosine phosphatase 4A2b): (Larval:Protruding-mouth, RNA in situ) PMID:23641863
- padi2: (Pharyngula:Prim-15, RNA in situ); (Pharyngula:Prim-25, RNA in situ)
- arhgap17a: (Pharyngula:Prim-25, RNA in situ); (Pharyngula:High-pec, RNA in situ); 2 more
- mrpl28: (Pharyngula:Prim-15, RNA in situ); (Hatching:Long-pec, RNA in situ); 2 more
- nr2f6b: (Pharyngula:Prim-15, RNA in situ); (Hatching:Long-pec, RNA in situ); 4 more
- optc: (Hatching:Long-pec, RNA in situ) PMID:16458084
- sptan1: (Hatching:Long-pec, RNA in situ); (Pharyngula:Prim-25, RNA in situ)
- plagx: (Pharyngula:Prim-25, RNA in situ) PMID:16378757; (Hatching:Long-pec, RNA in situ) PMID:16378757
- gja8a: (Larval:Day 5, immunohistochemistry) PMID:27402207
- prkcz: (Pharyngula:Prim-15, RNA in situ) PMID:17223574
- dkk1a: (Hatching:Long-pec, RNA in situ) PMID:21889616
- gja2: (Hatching:Long-pec, RNA in situ) PMID:22075003
- mllt3: (Pharyngula:Prim-15, RNA in situ); (Pharyngula:Prim-25, RNA in situ); 2 more
- jak2b: (Hatching:Long-pec, RNA in situ) PMID:10515866
- ap2m1a: (Pharyngula:Prim-25, RNA in situ); (Pharyngula:Prim-15, RNA in situ)
- rnf41: (Pharyngula:Prim-25, RNA in situ) PMID:21596016
- gdpd3a: (Pharyngula:Prim-15, RNA in situ); (Pharyngula:High-pec, RNA in situ); 3 more
- crygm6: (Juvenile:Days 45-89, mass spec) PMID:19936306; (Adult, cDNA clone) PMID:16379021; 3 more
- hsp70.1: (Hatching:Long-pec, RNA in situ) PMID:19158429
- crygm5 (crystallin, gamma M5): (Adult, cDNA clone) PMID:16379021; (Pharyngula:Prim-25, RNA in situ); 5 more
- cnr1: (Hatching:Long-pec, RNA in situ) PMID:35168237
- pdgfra: (Pharyngula:Prim-25, RNA in situ); (Pharyngula:Prim-15, RNA in situ)
- vim (vimentin): (Juvenile:Days 30-44, mass spec) PMID:19936306; (Adult, cDNA clone) PMID:16379021; 1 more
- nr1h3: (Pharyngula:Prim-25, RNA in situ)
- socs1a: (Hatching:Long-pec, immunohistochemistry) PMID:23300608
- crygm7: (Adult, cDNA clone) PMID:16379021; (Adult, mass spec) PMID:19936306; 3 more
- cadm2b (cell adhesion molecule 2b): (Hatching:Long-pec, RNA in situ) PMID:18095341
- cfap298: (Pharyngula:Prim-15, RNA in situ); (Pharyngula:Prim-25, RNA in situ)
- ephb4b: (Pharyngula:Prim-25, RNA in situ); (Pharyngula:Prim-15, RNA in situ)
- gfap: (Pharyngula:Prim-25, RNA in situ); (Pharyngula:Prim-15, RNA in situ)
- appa (amyloid beta precursor protein a): (Pharyngula:Prim-25, RNA in situ) PMID:22275008; (Pharyngula:Prim-15, RNA in situ) PMID:34580355
- crygm2d5: (Adult, mass spec) PMID:19936306
- sall4: (Pharyngula:Prim-15, RNA in situ); (Pharyngula:Prim-25, RNA in situ); 2 more
- cfl2: (Pharyngula:Prim-15, RNA in situ); (Pharyngula:Prim-25, RNA in situ)
- pax6a: (Pharyngula:Prim-25, RNA in situ) PMID:29793976; (Hatching:Long-pec, RNA in situ) PMID:18485195; 3 more
- adob: (Pharyngula:Prim-25, RNA in situ); (Hatching:Long-pec, RNA in situ); 2 more
- thumpd3: (Pharyngula:Prim-25, RNA in situ); (Pharyngula:Prim-15, RNA in situ)
- col5a3a: (Larval:Protruding-mouth, RNA in situ) PMID:20647059; (Hatching:Long-pec, RNA in situ) PMID:20647059
- pikfyve: (Larval:Protruding-mouth, RNA in situ) PMID:18558518; (Larval:Day 5, RNA in situ) PMID:18558518; 1 more
- lamb2l: (Hatching:Long-pec, RNA in situ) PMID:21246659; (Larval:Protruding-mouth, RNA in situ) PMID:21246659
- rpl6: (Adult, cDNA clone) PMID:16379021
- cdh11: (Hatching:Long-pec, immunohistochemistry) PMID:22247003
- myo1b: (Pharyngula:Prim-15, RNA in situ) PMID:18078791; (Pharyngula:Prim-25, RNA in situ) PMID:18078791
- crygm2d3: (Pharyngula:Prim-15, RNA in situ) PMID:18356958; (Larval:Protruding-mouth, RNA in situ) PMID:18356958; 7 more
- eif4ebp3l: (Pharyngula:Prim-25, RNA in situ); (Hatching:Long-pec, RNA in situ); 2 more
- limk2: (Larval:Day 4, RNA in situ) PMID:17300993
- ube2kb: (Pharyngula:Prim-25, RNA in situ); (Pharyngula:Prim-15, RNA in situ)
- ephb4a: (Pharyngula:Prim-25, RNA in situ); (Pharyngula:Prim-15, RNA in situ)
- rbp5: (Pharyngula:Prim-15, RNA in situ); (Pharyngula:Prim-25, RNA in situ)
- crygm2d16: (Juvenile:Days 45-89, mass spec) PMID:19936306; (Larval:Days 21-29, mass spec) PMID:19936306
- lama3: (Hatching:Long-pec, RNA in situ) PMID:21246659
- wwtr1: (Pharyngula:High-pec, RNA in situ) PMID:26478012; (Hatching:Long-pec, RNA in situ) PMID:26478012

Further genes annotated to more specific terms (21):
- crb2a (crumbs cell polarity complex component 2a)
- dnmt1 (DNA methyltransferase 1)
- dnmt3aa (DNA methyltransferase 3 alpha a)
- dnmt3ab (DNA methyltransferase 3 alpha b)
- dnmt3ba (DNA methyltransferase 3 beta, duplicate a)
- dnmt3bb.1 (DNA methyltransferase 3 beta, tandem duplicate b.1)
- fgfrl1a (fibroblast growth factor receptor like 1a)
- llgl2 (LLGL scribble cell polarity complex component 2)
- mab21l1 (mab-21-like 1)
- otx1 (orthodenticle homeobox 1)
- pals1a (protein associated with LIN7 1, MAGUK p55 family member a)
- plod3 (procollagen-lysine, 2-oxoglutarate 5-dioxygenase 3)
- prkci (protein kinase C, iota)
- psmd6 (proteasome 26S subunit, non-ATPase 6)
- pxna (paxillin a)
- rab11a (RAB11a, member RAS oncogene family)
- slc6a8 (solute carrier family 6 member 8)
- sod2 (superoxide dismutase 2, mitochondrial)
- tgds (TDP-glucose 4,6-dehydratase)
- uhrf1 (ubiquitin-like with PHD and ring finger domains 1)
- unc45b (unc-45 myosin chaperone B)
